iModulon: Ascorbate transport iModulon
Species: Staphylococcus aureus USA300
Database: iModulonDB, dataset staph_precise165
Function: Misc. Metabolism
Category: regulatory
Method: independent component analysis of an RNA expression compendium
Expression variance explained: 0.43%

Member genes:
- ulaA (USA300HOU_RS01750): PTS ascorbate transporter subunit IIC [Carbohydrate transport and metabolism]
- sgaB (USA300HOU_RS01755): PTS lactose transporter subunit IIB [Carbohydrate transport and metabolism]
- USA300HOU_RS01760: PTS ascorbate transporter subunit IIA [Carbohydrate transport and metabolism]
- USA300HOU_RS01765: hypothetical protein [Transcription]
